Gene set: Nucleotide Transmembrane Transporter Activity (GO:0015215)
Species: Homo sapiens
Database: Enrichr library GO Molecular Function 2026
Set type: genes annotated to a Gene Ontology molecular function
Resource: http://www.geneontology.org/

Genes (10):
SLC25A36, SLC35A1, SLC35A4, SLC25A32, SLC25A33, ABCC5, SLC25A19, ABCC4, ABCC11, SLC25A17
